Organism: Drosophila melanogaster
Source: Gene Ontology annotations
Aspect: biological process
Evidence codes: IEA electronic annotation

Genes annotated directly (2):
- CG30392 (uncharacterized protein): involved in, IEA
- CG6299 (uncharacterized protein): involved in, IEA

GO term: ceramide 1-phosphate transport
The directed movement of a ceramide 1-phosphate into, out of or within a cell, or between cells, by means of some agent such as a transporter or pore.
Identifier: GO:1902389
Parent terms: is a phospholipid transport; is a ceramide transport
